Phenotype: secondary spermatocyte
Species: Drosophila melanogaster
Database: FlyBase phenotype annotations (phenotypic class, or the anatomical structure affected)
Description: Spermatocyte from the end of the first meiotic division (meiosis I) to the end of the second meiotic division (meiosis II).
Identifier: FBbt:00004941
Parent terms: is a spermatocyte; part of secondary spermatocyte cyst

Genes whose perturbation gives this phenotype (3):
- chic (chickadee): chic<R1> PMID:9450933
- Zw10 (Zeste-white 10): Zw10<16> PMID:11146661
- topi (matotopetli): topi<Z3-0707> PMID:15084455; topi<Z3-3767> PMID:15084455; topi<Z3-2139> PMID:15084455
